# 357 min post first-cleavage Ce

Organism: Caenorhabditis elegans
Source: WormBase development annotations

The time period encompassing the 357th minute post first cleavage at 20 Centigrade with respect to Sulston's lineage tree.

Genes expressed at this stage: WBPaper00040986 (56):
alr-1, ama-1, attf-4, C25D7.10, C50F7.5, cdc-5L, ceh-16, ceh-21, ceh-41, ceh-43, ceh-6, cep-1, cnd-1, dhhc-10, die-1, dsl-1, egl-27, egl-5, elt-1, elt-6, eor-1, F21D5.9, fkh-4, gadr-1, ges-1,
glp-1, lin-26, lin-39, lsy-27, mab-5, madf-10, mnm-2, moe-3, myrf-2, nfyb-1, nhr-171, nhr-23, nhr-25, nhr-49, nhr-68, nhr-69, pal-1, pgp-3, pha-4, R144.3, rad-54.L2, rbm-26, saeg-2, sdz-28, sup-37,
swsn-7, tbx-8, tps-2, ttx-3, unc-130, zip-8

Identifier: WBls:0000468
Parent terms: is a occurrent; is a C. elegans life stage occurring during bean embryo; part of bean embryo Ce
